Transcription factor: ONECUT2 (one cut homeobox 2)
Species: Homo sapiens
Database: DoRothEA, low-confidence levels D and E
Confidence scale: A (highest, curated) to E (lowest, predicted from motifs or co-expression)

Confidence E, negative mode of regulation (1):
SYTL4

Confidence E, positive mode of regulation (443):
FN1, ANKUB1, CPA5, LY6G6D, PCM1, DIAPH3, TRPC4, DNAH14, ZGRF1, VRK2, ARID5B, KITLG, KSR2, SCN8A, PLEKHS1, ZNG1F, H3C11, SHC4, VCX3A, SYCP2, PPFIA1, GYS2, RGS10, MYLK4, THRB,
OR11H12, TMEM273, CSN3, TBC1D4, TENM4, BNC2, GRAMD1C, CD2, TNC, TUBGCP3, SEC31A, TTC36, BHMT2, CEP290, MRPS30, KIFAP3, POLR1A, IGF2BP3, TRIP13, PBOV1, GSTA5, LRIF1, OR4D10, ALYREF, PFDN5,
KCNQ3, CRISP1, TANC1, STAB2, PCDHB3, CDH26, ZCCHC8, COL14A1, TAT, SPG11, ALDH1A1, BCL11A, SLC14A1, CPNE3, MACF1, MS4A8, UBR2, AGTPBP1, IKZF2, UBR3, ACTL6A, TPH2, ANK2, ROCK1, FGL1,
AGBL3, PRAMEF2, PPP6R3, PRELID3B, TFPI, GTF2IRD2B, KIAA1217, WNT16, MYOF, ACSS3, PTPRC, TAS2R7, ABCA10, SERPINB8, FYB2, TNIP3, CER1, CAV2, ZNF157, SELL, TNNI3K, NUDCD1, AP3M2, PHF20L1, C2,
CRYGS, RRP12, PAQR9, TRDMT1, ACSL5, SLC16A7, AHCYL1, ADAT2, ARAP2, LTN1, ZNF687, CCNJL, ZNF484, DCPH1, DAB2, KLHL25, OR10X1, UCKL1, NUP107, ANK3, PNPLA8, ASB3, DCLK1, ZEB1, OR4F16,
RNF185, NTS, SH2D1A, RASSF5, ZNF532, TG, SNX7, PM20D2, ZNF229, STAT4, SLC35G1, H4C4, OR51Q1, ZNF587, PPP1R12A, CCN3, PATE4, CLEC3A, PCNX1, SUB1, UGT2B11, TMEM165, HMGN1, CEP170, OSBPL10,
CTXN3, PCNX4, PDZD2, RAPGEF6, TFF3, CDKAL1, EIF2AK1, ODAM, DMBT1, PBLD, COMMD1, VPS13A, ABCB5, DND1, CAPS2, CBX5, IL1RN, SOX5, EGF, CYP2C18, SFMBT2, SPIN2B, TMEM59, PADI1, SOX2,
NETO2, RNF34, ABCC4, CYP20A1, TTC17, IBTK, AGTR1, ADAM32, CCDC178, UBAP1L, COPS7A, ANP32D, PPP1R37, ARFGEF1, ROR1, TPTE2, ZNF804A, AVL9, WDR64, KCNAB1, PHKA1, FNDC1, BPIFA2, DTNB, OR1L6,
CDY1, MAEL, EIF3A, GPR183, MGAT5B, SPAG9, IGSF10, SEPTIN6, OR11H1, RHOBTB1, BBX, SPIDR, C8orf44, FAM227B, ZNF689, PNPLA7, SHTN1, TMEM126A, ABCC1, AGBL2, ARHGAP32, POGZ, DIRAS3, PRAMEF1, GALNT2,
ZFP14, GLYATL2, ZSCAN16, MIGA1, MITF, RGS6, NDUFAF4, TMEM35B, CBFA2T2, LUM, SDCBP2, SYS1, HP, GPHN, ROBO1, MTRNR2L1, RBFOX2, HDX, TREM1, TBX15, SULT1C3, ZNF443, NASP, DYTN, DNASE1L1,
WWC2, TMEM44, IDI2, SDAD1, SIX3, TAF1A, DHTKD1, CAPN6, RBP7, MYO3B, CERS6, SDR16C5, CD300LD, NDUFAF7, CERK, NETO1, SPATA46, MSTN, COLGALT2, TRPM7, GNAT3, RPL38, MTREX, SMAD6, CXorf51B,
EIF3H, SLC44A5, AADACL4, AP3D1, GPRC5C, SEMA6A, KCNJ13, RGS7, LIPI, PAXBP1, ALKBH8, SV2A, TMEM218, IFT74, CPD, PCDHGA1, ZNF398, H1-8, ZNF449, UNC5D, CBLN2, PLCB4, SLC12A1, RAD21, WDR82,
RAD51, MVB12B, KRTAP19-6, MMP10, PTPRZ1, CWC22, CLK4, SMC4, SETD2, SACK1D, RO60, KAT2B, CEP95, OR6K2, VEZT, EIF4G3, TRMU, PRAMEF13, DYRK1A, DBX1, ARHGAP29, MAL2, CLASP2, BACH1, AKR1C3,
CA1, NR1H3, LONRF2, TLE4, ARPP21, TRIM67, MAN2A1, OR4F21, HMCN1, SATB2, HINT3, HEATR4, NHLH2, PIGT, COA1, SRR, ABHD16A, KCTD1, NUP85, FRMD5, NFAT5, RNF44, ABCA8, OR5F1, CPNE1,
ELOVL7, CRPPA, R3HDM2, RNF114, ITSN1, CCDC126, LDLR, INPP4B, TAF1, TAS2R39, LYRM7, MORN3, UBAC2, CD69, TTC27, GPR151, PDE4B, OLFM3, ANKRD12, NWD1, TMCO5A, CDY2A, HSD17B4, ZNF266, NRG4,
CTSV, NIPAL2, RASGRP3, MSANTD3, FYRD1, CHMP7, MRPS15, TRO, SDCCAG8, CFAP43, PRRG3, ZNF836, RCAN1, DEPDC1B, AK4, EPS15, SIPA1L1, ARL14EPL, CHD7, SLC22A9, ZNF841, OR2AT4, TMEM45A, ABI3BP, UBE2D2,
ASB15, ZFHX2, EPN2, CSN2, MRPL41, LCE3E, COP1, PLEKHA1, AATF, CNGA1, CALHM6, NBPF11, CXCL6, PEMT, SMPD3, OR51L1, OR8K1, MRPL42, MYLK3, ZGLP1, MYO3A, PCDHGA7, RNF138, PPFIBP1, CAV1,
MRPL48, CFAP96, UMPS, PLIN5, STIP1, MTOR, ESR1, GRIN3A, DYNC1I2, POLR2D, ATP11B, MLIP, ARNT, HEATR6, SMARCA5, UXT, DNAJB7, OR11H2
